Set: DMS-79
Species: Homo sapiens
Database: Harmonizome dataset COSMIC Cell Line Gene Mutation Profiles
Set type: cell line
Association: gene-cell line associations by mutation of gene in cell line
Measurement: gene mutation by data aggregation

Genes (672):
A1CF, AASS, ABCA10, ABCA13, ABCA8, ABCB5, ABCC9, ABHD1, ACAP2, ACSM5, ACTL8, ACTRT1, ADAM2, ADAM21, ADAM29, ADAMTS12, ADAMTS17, ADAMTS20, ADAMTSL2, ADCY2, ADGB, ADGRB3, ADGRF2P, ADGRL3, ADH7,
ADORA1, AFF3, AFF4, AHNAK2, AJAP1, AKAP7, AKNAD1, AKR1B1, AKR1B15, ANAPC1, ANAPC2, ANK3, ANKMY1, ANKRD18B, ANKRD35, ANO3, ANXA9, AP3B2, APC, ARFGAP1, ARHGAP18, ARHGAP21, ARHGAP31, ARHGAP39, ARHGDIB,
ARHGEF3, ARID5A, ASIC3, ASPM, ATG16L1, ATOSA, ATP1A1, ATP1A2, ATP8B4, ATXN7L1, AZGP1, B4GALT2, BAZ1A, BAZ1B, BCAR3, BICRAL, BLTP1, BMP4, BMS1, BPIFB2, BRINP2, BRINP3, C7, C9, CACNA1E,
CASP3, CASP8, CASQ2, CCDC88A, CCL22, CCNE1, CCNL2, CCNYL2, CCR10, CCR2, CD109, CD163, CD163L1, CD3E, CDC14A, CDC25B, CDC42BPA, CDK13, CDK17, CDK19, CDK6, CDS1, CDYL, CECR2, CEL,
CEP126, CEP250, CEP295, CEP83, CFL1, CGA, CHEK1, CKAP5, CLCA4, CLCNKB, CLDN18, CLYBL, CNTNAP5, COBL, COL11A1, COL12A1, COL22A1, COL24A1, COL25A1, COL3A1, COL6A3, COL6A5, COLGALT2, CPAMD8, CR1,
CRACD, CRNN, CSMD1, CSMD3, CUX2, CXCR1, CYC1, CYP7A1, CYTIP, DAB2IP, DCBLD1, DDX19B, DDX39B, DES, DHX38, DIP2B, DISP3, DLG2, DLGAP5, DNAH10, DNAH14, DNAH5, DNAH6, DNAH7, DNAH8,
DNAJA2, DNAJA3, DNER, DNMT3L, DOCK2, DOP1A, DPF3, DPP10, DPPA2, DROSHA, DVL1, DVL3, DYSF, DYTN, E2F6, EAF2, ECEL1, EEF1A2, EFCAB6, EGF, EHMT1, EIF2A, EIF3D, EME1, ENAH,
ENAM, ENOPH1, EP400, EPAS1, EPHA1, ESPN, EXOC2, F5, FAHD2A, FAHD2B, FAM161A, FAM193A, FANCM, FCGBP, FCGR2B, FCRL1, FCRL4, FDFT1, FER1L6, FGA, FLG, FMN2, FMO2, FMO3, FNDC7,
FOXD4L1, FREM2, FSBP, FSTL5, FUT3, FUT6, GABRG2, GALNT16, GAMT, GAS2, GATAD2A, GBP7, GCC1, GCH1, GEN1, GFRAL, GGN, GIMAP2, GLYAT, GLYATL2, GON4L, GPAT3, GPC1, GPER1, GPR142,
GPR153, GPR155, GPRASP1, GPRIN3, GREB1, GRIK4, GRIN2A, GRIN2B, GRK3, GRM7, GRP, GSTM4, GUCA1C, HADHA, HBG2, HCN1, HDAC9, HEATR1, HEATR6, HECW1, HELZ2, HEPHL1, HFM1, HHIPL2, HHLA1,
HLA-DRA, HLA-DRB1, HNRNPCL1, HNRNPM, HSPD1, HTT, ICE2, IFI44, IFNA6, IFNL1, IFT122, IKZF1, IL18RAP, INSC, IQCN, IQGAP3, IQSEC3, ITGA2, JARID2, KCND2, KCNF1, KCNN3, KCNQ2, KCNS2, KCNT1,
KCNU1, KDM4C, KDM4D, KIAA0586, KIF15, KIF16B, KIF18B, KIF2C, KL, KLHDC1, KLHL6, KMT2C, KNG1, KPNA5, KRIT1, KRTAP13-2, KRTAP5-4, KRTAP9-1, LAMA2, LAMA5, LAMB4, LAX1, LBP, LCT, LGSN,
LIFR, LOXHD1, LPAR1, LPIN1, LRFN5, LRP1B, LRP2, LRRC31, LRRK1, MACF1, MAGEB1, MAGEB4, MAGT1, MAP10, MAPRE2, MARCHF8, MARK4, MATR3, MBD3, MBOAT2, MCHR1, MEF2C, MEGF9, MEIS2, METTL16,
MGAM, MGAT5, MIOS, MKRN3, MLH3, MLYCD, MMADHC, MME, MMP15, MNMIP1, MORC1, MPEG1, MRAP, MROH2B, MRPS31, MS4A15, MSLNL, MSR1, MST1R, MTCL2, MTHFD1L, MTMR8, MTR, MUC12, MUC16,
MUC2, MUC3A, MUC3B, MYBL2, MYF5, MYO16, MYO18B, MYO7B, MYO9A, NADSYN1, NCK2, NDST3, NDUFS1, NECTIN3, NEURL4, NKAIN3, NKRF, NKX2-6, NLGN4X, NOBOX, NOTCH1, NPDC1, NR4A2, NRCAM, NRP1,
NRXN1, NSF, NSUN5P1, NTF4, NTRK3, NUBP2, NUCKS1, NXF5, OBSCN, OR10S1, OR10Z1, OR11H4, OR14C36, OR1C1, OR2A12, OR2A4, OR2B11, OR2G3, OR2L13, OR2T1, OR4A5, OR4C16, OR4D11, OR4S1, OR51E1,
OR52K1, OR52N1, OR5H2, OR5K1, OR5K4, OR5T2, OR9A2, ORM1, OSBPL2, OTOG, OVCH1, PAK3, PAPPA2, PARP14, PAX5, PAX6, PCDH11Y, PCDH9, PCDHB13, PCDHB16, PCMTD1, PDCD11, PDE4DIP, PDZD2, PEX11B,
PGLYRP3, PHF3, PHKA1, PHLDA1, PIAS3, PIGS, PIGW, PIK3C2A, PIK3C2B, PIK3R5, PKD1L2, PKP4, PLAU, PLCB3, PLEKHA5, PLIN5, PLK4, PLSCR5, PLXNB2, PNPLA6, POF1B, POLR1A, POLR2G, POTEH, POTEI,
POTEJ, PRAMEF11, PRDM11, PRDM9, PREX1, PRMT5, PRPF40B, PRRC2B, PRSS1, PSD4, PSG5, PSMA1, PTGFRN, PTPN13, PTPRF, PTPRU, PTPRZ1, PUDP, PXDN, PXDNL, RAB27B, RABGGTA, RALGPS2, RARB, RASD2,
RASSF8, RB1, RBM28, RDH5, RELN, RGS22, RGS6, RIMS2, RIN3, RNF19A, ROBO2, ROBO4, ROS1, RPF1, RPGRIP1, RPL13A, RPS20, RRBP1, RTL9, RUFY3, RYR1, RYR2, RYR3, SBF2, SCAI,
SCGB1A1, SCIN, SEC16A, SEC16B, SENP7, SERPINB3, SETX, SGCZ, SHANK2, SIAE, SIPA1L1, SKP2, SLAIN1, SLAIN2, SLC14A2, SLC15A1, SLC18A1, SLC26A11, SLC2A12, SLC2A8, SLC30A6, SLC35F2, SLC37A4, SLC39A4, SLC39A6,
SLC3A2, SLC4A3, SLFN11, SLIT2, SLITRK3, SMAP1, SMC4, SNRNP200, SNX14, SORL1, SOX3, SOX7, SPTA1, SPTBN1, SRP54, SRRM2, ST8SIA5, STAB1, STK11IP, STK31, STX1A, STYXL2, SUCLG1, SUN5, SUPT5H,
SV2A, SVEP1, SYNE1, SYNJ2, SYT6, TAF15, TAF1L, TAS2R14, TAS2R50, TATDN1, TBC1D3P2, TBPL2, TBX15, TCL1A, TDRD1, TEC, TET3, THADA, THAP4, THOC5, THSD1, TIMM13, TINAG, TLN2, TMC7,
TMCO5A, TMEM108, TMEM147, TMEM200A, TMEM232, TMEM61, TMEM80, TNFAIP3, TNKS, TNR, TNRC6A, TOX, TP53BP2, TPTE, TPTE2, TREM2, TREX1, TRIM64B, TRIML1, TRIP11, TROAP, TRPC4, TRPM8, TRPV4, TSEN54,
TSSK6, TTK, TTN, TTYH1, TUBAL3, TUBGCP3, TULP4, TXNDC11, TYR, UBAP1, UBAP2, UBQLN4, UBR2, UGT2B10, UGT2B15, UMODL1, UNC13A, UNC5B, UNC5D, UNC79, UNC80, USH2A, USP16, USP24, UTRN,
VWA3A, VWA5B1, VWF, WDR24, WDR62, WDR74, WFIKKN1, WHR1, WNT1, XIRP2, XRCC1, YTHDC2, ZBBX, ZBTB11, ZBTB48, ZBTB5, ZEB1, ZFHX4, ZFP36L1, ZFP37, ZKSCAN7, ZMYM2, ZMYM6, ZNF100, ZNF107,
ZNF229, ZNF263, ZNF283, ZNF343, ZNF479, ZNF483, ZNF516, ZNF521, ZNF534, ZNF536, ZNF614, ZNF641, ZNF653, ZNF687, ZNF713, ZNF736, ZNF804A, ZRANB3, ZSCAN20, ZSCAN22, ZSCAN31, ZSWIM2
